histone methyltransferase complex
Homo sapiens, Gene Ontology annotations

A multimeric complex that is able to catalyze the addition of methyl groups to histone proteins.

Identifier: GO:0035097
Parent terms: is a methyltransferase complex; is a nuclear protein-containing complex; part of nucleoplasm
Child terms with annotated genes: ESC/E(Z) complex (17); MLL1/2 complex (32); MLL3/4 complex (12); Set1C/COMPASS complex (14)
Aspect: cellular component
Evidence codes: IBA biological aspect of ancestor; IDA direct assay; IEA electronic annotation; IPI physical interaction; ISS sequence or structural similarity; NAS non-traceable author statement

Genes annotated directly (29):
- CBX5 (chromobox 5): part of, ISS; IEA
- DPY30 (dpy-30 histone methyltransferase complex regulatory subunit): part of, IDA PMID:17500065; IDA PMID:19556245
- KMT2A (lysine methyltransferase 2A): part of, IDA PMID:19556245; IEA; IBA
- CXXC1 (CXXC finger protein 1): part of, IDA PMID:17355966
- RBBP5 (RB binding protein 5, histone lysine methyltransferase complex subunit): part of, IDA PMID:17355966; IDA PMID:17500065; IDA PMID:19556245
- RCOR1 (REST corepressor 1): part of, IDA PMID:19497860
- PAGR1 (PAXIP1 associated glutamate rich protein 1): part of, IDA PMID:17500065
- PRMT5 (protein arginine methyltransferase 5): part of, IDA PMID:23048031; IEA
- HEMK2 (HemK methyltransferase 2, ETF1 glutamine and histone H4 lysine): part of, IPI PMID:31061526
- KMT2B (lysine methyltransferase 2B): part of, IDA PMID:17500065; IEA; IBA
- ASH2L (ASH2 like, histone lysine methyltransferase complex subunit): part of, IDA PMID:17355966; IDA PMID:17500065; IDA PMID:19556245
- KDM1A (lysine demethylase 1A): part of, IDA PMID:19497860
- NCOA6 (nuclear receptor coactivator 6): part of, IDA PMID:17500065
- JARID2 (jumonji and AT-rich interaction domain containing 2): part of, ISS; IEA
- HCFC1 (host cell factor C1): part of, IBA
- HCFC2 (host cell factor C2): part of, IBA
- KMT2D (lysine methyltransferase 2D): part of, IEA
- TRMT112 (tRNA methyltransferase activator subunit 11-2): part of, IPI PMID:31061526
- ZNF335 (zinc finger protein 335): colocalizes with, IDA PMID:23178126; IEA
- KDM6A (lysine demethylase 6A): part of, IDA PMID:17500065
- KMT2C (lysine methyltransferase 2C): part of, IDA PMID:17500065
- PAXIP1 (PAX interacting protein 1): part of, IDA PMID:17925232; IEA
- WDR5 (WD repeat domain 5): part of, IDA PMID:17355966; IDA PMID:17500065; IDA PMID:19556245
- PRDM4 (PR/SET domain 4): part of, NAS PMID:23048031
- HDAC9 (histone deacetylase 9): part of, ISS
- WDR82 (WD repeat domain 82): part of, IDA PMID:17355966
- SETD1B (SET domain containing 1B, histone lysine methyltransferase): part of, IDA PMID:17355966
- SETD1A (SET domain containing 1A, histone lysine methyltransferase): part of, IDA PMID:17355966; IDA PMID:17500065
- MEN1 (menin 1): part of, IDA PMID:17500065

Further genes annotated to more specific terms (45):
HDAC2 TAF7 DNMT3L INO80C TEX10 UTY RBBP4 EZH1 MAX SIRT1 BOD1L1 TAF4 EPOP KANSL1 LCOR SENP3 PRPF31 RUVBL2 RNF2 AEBP2 PHF20 TRIM37 BACC1 TAF1 PHF19
KDM6B BOD1 RBBP7 TAF6 DYDC1 KAT8 LAS1L TAF9 SUZ12 MGA EED E2F6 MCRS1 MTF2 RUVBL1 CHD8 EZH2 DYDC2 PHF1 PELP1
